# Glucosephosphate dehydrogenase deficiency

Organism: Homo sapiens
Source: Enrichr library Jensen DISEASES
Set type: genes associated with a disease
Resource: http://diseases.jensenlab.org/

Genes (14):
- CLIC1 (CLIC family member 1)
- EAF2 (ELL associated factor 2)
- FREM3 (FRAS1 related extracellular matrix 3)
- G6PD (glucose-6-phosphate dehydrogenase)
- GSS (glutathione synthetase)
- HBB (hemoglobin subunit beta)
- HP (haptoglobin)
- LY6G6D (lymphocyte antigen 6 family member G6D)
- PGM1 (phosphoglucomutase 1)
- PKLR (pyruvate kinase L/R)
- STATH (statherin)
- UGT1A1 (UDP glucuronosyltransferase family 1 member A1)
- USP38 (ubiquitin specific peptidase 38)
- XG (Xg glycoprotein (Xg blood group))
